locomotory exploration behavior
Danio rerio, Gene Ontology annotations

The specific movement from place to place of an organism in response to a novel environment.

Identifier: GO:0035641
Parent terms: is a locomotory behavior; is a exploration behavior
Aspect: biological process
Evidence codes: IMP mutant phenotype

Genes annotated directly (4):
- mgat1a (alpha-1,3-mannosyl-glycoprotein 2-beta-N-acetylglucosaminyltransferase a): acts upstream of or within, IMP PMID:41181636
- cln8 (CLN8 transmembrane ER and ERGIC protein): acts upstream of or within, IMP PMID:39791756
- adgrl3.1 (adhesion G protein-coupled receptor L3.1): acts upstream of or within, IMP PMID:37783687
- mgat1b (alpha-1,3-mannosyl-glycoprotein 2-beta-N-acetylglucosaminyltransferase b): acts upstream of or within, IMP PMID:41181636
